Organism: Homo sapiens
Source: Enrichr library Rare Diseases AutoRIF Gene Lists
Set type: genes associated with a disease
Resource: https://amp.pharm.mssm.edu/geneshot/

Genes (172):
MARCO, NPM3, HLA-A, TUB, ANG, CA2, SRL, POLE, GAN, TARS1, VGLL3, TERT, ACD, MPO, VIT, KL, FGF8, MALL, IDE, NUPR1, AMN, MYC, ACE, TLR5, POMC,
ARC, MAL, MKI67, BDNF, CD19, PRL, INA, FAS, KY, CAD, PAH, SCT, F10, TNFRSF1A, CHIA, C5, NSF, GHRH, GPT, COPA, MSN, CA3, PARVA, CIC, SERPINA1,
APOB, HFE, RPE, CD34, PRKN, CD59, TGFBR3, PRNP, ASL, SARS1, VWF, CD68, SPAG5, RFX6, LAT, REN, ABO, ACR, UGT1A1, ABR, ITPA, HPX, F2, AGA, FAP,
CYP1A1, HAMP, PIP, STAR, MPI, BOLL, OGA, HMOX1, PTS, C3, TFR2, SLA, NOS3, FES, HJV, MAZ, FTL, SACS, BAD, RDX, SCD, TTR, STAC, ADO, SRI,
RHO, FER, GFAP, CRP, EGFR, PTH, HLA-H, GAL, GNPTAB, CAST, CTNS, CA1, MOK, BRAF, GPI, CD1A, PVR, ESD, MIB1, NES, BCS1L, TPO, G6PD, TF, TNC,
CDA, MAG, HEPH, TTPA, ADM, BCR, CD14, MARS1, TOM1L2, ITCH, ICAM1, CD79A, NPS, APOE, STH, CHMP2B, MAK, COL4A1, NODAL, HAL, COIL, SLK, EPO, PIGA, PGR,
TNF, BCL2, PAM, IGF1, ADA, CIT, HBB, ERG, CD5, TYR, CD163, CD55, CD4, HP, RARS1, APP, PANK2, SNCA, CASP3, ABCD1, TRH, HLA-B

Gene list: Hemosiderosis
